Relations of Homo sapiens TBRG4 in MSigDB transcription factor motif sets, through Pathway Commons

TBRG4 has its expression controlled by E4F1.